HH
Homo sapiens, Harmonizome dataset GDSC Cell Line Gene Expression Profiles

Set type: cell line
Association: gene-cell line associations by differential expression of gene across cell lines
Measurement: gene expression by microarray

High expression (345):
HAND1, NFKB1, DPYS, NCOA1, UBE2D3, MANBA, ARHGAP19, TNFRSF8, MBD2, TNFSF14, PDE4A, ADAMDEC1, TNFRSF25, HSDL2, RBPJ, ITIH4, CIITA, PLG, EPS15, MBNL1, CD160, TUBA3C, DENND5A, BDH2, RGS9,
CCR4, TTF2, HADH, INTS12, MSC, TRAF1, PPP3CC, NCALD, YWHAQ, SMARCA2, TNIK, MAOB, LRRC41, OPRK1, SGMS1, GPR88, RIN3, RANBP9, TNPO3, CD6, LORICRIN, FARS2, NSMCE2, ELMO1, HNF4A,
PAPSS1, CASQ1, WDR48, CD2, ARID5A, BCAS1, CD5, HDAC3, EZH2, HADHA, MBD4, GRK4, KMT2A, ANXA6, CBX7, ADCY3, TNFAIP8, MCUB, TG, LAG3, INTS9, CENPE, DENND3, LRRFIP1, TRNAU1AP,
SNX4, UNC119, DOK2, ASIC1, MAP3K4, BLK, SLC27A5, CAMK1D, PDCD4, CETP, PIGV, PRL, LPA, LIME1, STIM1, LSS, FHOD1, SAC3D1, ADGRE5, CCDC88C, HHAT, AHNAK, CYLD, ADGRB3, RABGAP1L,
HMGN5, PLD1, GSDMB, PCNT, UBR4, RAB4B, ALOX5AP, PCM1, IKZF1, RASSF1, NBEAL2, UBR5, SMG6, ARHGEF9, ACTR6, CMAHP, ATP12A, FNBP1, TNIP2, CASP6, CD4, UGT2B17, SELL, TRIM66, EMID1,
HAPLN2, EML3, MVK, CAPZB, SLC9A5, ACTR3, CORO7, LPIN1, ZBTB32, CHRNA6, PFN1, CCP110, APOD, ARL5A, FAM30A, PSME2, MDC1, PANK4, SLC39A8, IL6R, ICAM3, BATF3, ADCY7, SOWAHC, LARP7,
CDC42SE2, ARF1P1, GABRB1, PCNX1, CCL22, TTN, HCG26, CXCL10, CARM1, MSR1, TCF20, SLA, VRK3, EDDM3A, GPR15, GPR171, EED, VDAC3, GKN1, ACSL4, SMARCAL1, DOK1, TNFRSF1B, KCNAB2, VOPP1,
KIAA0319L, CAPN11, NFKBIA, PRODH, FDFT1, SLC66A3, FLT3LG, FDPS, SREBF1, RGS14, TAPBP, RAB33A, PPP3CB, MGST3, TRPM6, PRMT1, MLLT3, PIEZO1, PASK, TFRC, AIRE, RUFY2, UGT2B15, CD247, GNAI2,
PPA2, SP140, PCSK7, SLC75A1, ZDHHC18, FBRS, TRAPPC12, ATR, DES, HLA-DPB1, KIR2DL5A, HOXB1, SKAP1, IL13, CD58, CRLF3, AICDA, CLIC2, SQLE, POMT1, RAP2A, DEAF1, RAP1A, CENPO, IBSP,
NRG2, HTRA2, SNX15, IRF4, PPP1R12A, SLC2A6, ZBTB17, IRAK4, HHLA2, IFT122, RUNX3, TEX14, PRDM2, CRLF2, DOCK2, TSPOAP1, NFKBIE, CASP8, WWOX, ATP2C1, PBRM1, NOL4, APBB3, NFKB2, CPOX,
PRB4, EHBP1L1, FGFR1, CLSPN, FMNL1, NCAPH, AVPR1A, COL9A2, DDHD2, ALDOC, TNFAIP3, CORO1A, LMNB1, CCL5, MYO7B, CCR7, ZNF267, SLC35D1, ADAM8, RFX5, DOCK10, LMNB2, KHDRBS3, LRRFIP2, KLF11,
ATXN7L1, IL2RB, ARHGAP26, CD226, PZP, SYNE1, USP20, TSKS, CD74, MCF2L2, PIK3CD, MAGEB4, GINS4, DFFB, CCAR2, UCN, PUM2, ITSN2, GPR153, MVD, HSD17B7, TRIM33, PAK3, LRRC47, ZNF76,
FAM117A, PTGER4, ARHGAP10, TMEM14A, ZNF160, FCHSD2, EBP, TAS2R3, HYAL3, IL2RG, ZNF695, FLJ13224, UBTF, MFHAS1, GJD2, PPP2R2A, SEMA4D, TRIM26, FASLG, PTPRN2, CORO2A, CLEC2D, LETM1, TSPAN5, MACO1,
USP12, BAZ2A, BTG4, EFHD2, DRC9, DAPP1, EEIG1, DIP2A, ABCC10, PCNX2, RAD21, KIR2DL1, ILKAP, PAICS, WIPF1, ITGAL, FBXL8, SH3BP1, RPS9, NINJ2

Low expression (288):
MPI, COQ7, HACD3, PPP4R1, ZNF395, NGRN, RCN2, LZTFL1, NDUFC1, ZFAND6, ACBD3, NELFE, PPP2CB, ADAM10, LRRC59, DNMT3B, ETV5, CLCN3, CSNK2B, RAB13, ZNF106, CYFIP1, TCF12, ENC1, GAS2L1,
UGCG, GSTO1, GTF2IRD1, DLG5, GRB10, CPNE3, RFK, CTPS2, USP11, SYNJ2BP, FEM1B, LAMA5, SEC13, OTUD4, GALK2, ATP6V1G1, DNAJC17, NPTN, GSN, ZFYVE21, IGF2BP3, CTSB, ZMYM1, XKR8, GLCE,
ITSN1, HOMER2, SNX3, TCEAL1, CALU, SLC35D2, ANKRD11, ALDH3B1, SLC35G2, PICK1, PGRMC2, DPY19L4, USP8, OCRL, DSTYK, BCR, CSK, STRAP, PLPP3, RAB4A, NAGPA, ZNF573, MAP4K3, ARMC9, SOS2,
AP3S2, RAPGEF2, ARFIP1, HEXB, TM2D3, FBXW10B, TSPAN3, PEX12, TBL1Y, DNMBP, RHOB, RMDN3, CDC42EP4, RC3H2, PPIB, AP4M1, ZNF432, ATP9A, MORF4L2, CDC42EP3, HDAC4, TBC1D1, CSNK1A1, STOM, COMMD4,
GADD45A, CASKIN2, BCL2, DXO, KANK1, RNF8, ZNF226, TMEM11, YIPF6, GABARAPL1, ARHGAP12, ANAPC13, GTF2A2, AQR, OAZ2, HPGD, PPP2R3A, CTNNB1, SPG21, CTNNA1, TANC2, ACVR1B, TNFRSF21, HIVEP2, DET1,
SLC16A2, BTBD3, RNF111, ALDH3A2, WDR73, VPS37B, CHSY1, CHST3, TSPYL1, MFAP3L, TBC1D16, STRN3, CBR1, PFKFB3, MKRN1, PTPRG, DKFZP434C153, H3-3B, UBE3A, CRBN, GDF15, PPT2, OSBPL1A, NDUFAF1, PCTP,
FBXL2, NF1, DHRS3, CTNND1, PICALM, DPP8, G6PC3, ZNHIT2, SRPX2, IFT38, ABCB9, NCLN, DMTN, PSMA4, EXT2, GAS6, DNMT3A, RHEB, BID, TOMM22, ZNF302, PTTG1IP, ZNF268, NOP10, SNAPC5,
DYNC1LI2, FASTKD2, PRSS3P2, IMP3, ARPC1A, FBXO28, EGR2, ZNF35, SKIC8, OLFM1, HCCS, SRP14, PDLIM2, EXD2, NOAZFP, PLA2G15, ZNF468, KDM5B, PLK2, B4GALT4, RASSF3, USP6NL, MYO9A, TXNIP, FAR2,
ASB13, PRKCZ, ERCC2, MGAT5, ZNF214, SRGAP2, NPL, SMPDL3A, PTPN9, CLIP2, RBKS, HEPH, DUSP22, CHMP3, ELOVL6, HBB, PECR, TGFBR2, EVI5, BBS1, ZNF185, MOCS3, NFIL3, LRP3, GPKOW,
CUX1, AMOTL2, ID4, RAB11A, BLTP1, GSTM3, HIBADH, NDRG2, ERI2, QDPR, HEMK2, FTH1, CASP7, CTBP2, RAB20, MVB12B, BCL7A, ARMCX5, FTH1P5, ITGA3, RBMS3, APPL2, EPHA5, RHOT1, SCMH1,
SCRN3, NR2F6, PDLIM1, SEC63, TMED3, PENK, TULP4, ZNF263, RASGRF1, CUEDC1, FOS, IGSF3, ZNF629, TEAD1, ZNF322P1, SERINC5, ARSJ, CASK, PCMTD2, MANSC1, ELF3, RNF130, GMCL1, MED7, MLANA,
USP27X, AEN, LPGAT1, STAM, SULF1, PTPN12, KLF9, TNKS2, DAPK1, FOSB, PDIA3, TBC1D12, SEC11A
